# MP_SMALL_PROSTATE_GLAND_VENTRAL_LOBE

Organism: Mus musculus
Source: MSigDB 2026.2.Mm, Mammalian Phenotype Ontology

reduced size of the rodent prostate lobe that is located below the ventral aspect of the bladder neck

Members (8):
- Ar (androgen receptor)
- Ghr (growth hormone receptor)
- Hoxa13 (homeobox A13)
- Hsd17b3 (hydroxysteroid (17-beta) dehydrogenase 3)
- Nkx3-1 (NK3 homeobox 1)
- Nog (noggin)
- Plag1 (pleiomorphic adenoma gene 1)
- Prl (prolactin)

Exact source: MP:0000661
